Organism: Macaca mulatta
Source: Gene Ontology annotations
Aspect: molecular function
Evidence codes: IBA biological aspect of ancestor; IEA electronic annotation; ISS sequence or structural similarity

Genes annotated directly (7):
- MTM1 (myotubularin 1): enables, IBA; IEA
- MTMR1 (myotubularin related protein 1): enables, IEA; IBA; ISS
- MTMR7 (myotubularin related protein 7): enables, IBA
- MTMR8 (myotubularin related protein 8): enables, IBA
- PTEN: enables, IEA
- SACM1L: enables, IEA
- SYNJ1 (synaptojanin 1): enables, IEA

Genes annotated directly: enables, IEA; IBA (5):
MTMR14 MTMR2 MTMR3 MTMR4 MTMR6

GO term: phosphatidylinositol-3-phosphate phosphatase activity
Catalysis of the reaction: 1-phosphatidyl-1D-myo-inositol 3-phosphate + H2O = 1-phosphatidyl-1D-myo-inositol + phosphate.
Identifier: GO:0004438
Synonyms: phosphatidylinositol-3-phosphatase activity
Parent terms: is a phosphatidylinositol monophosphate phosphatase activity
